Organism: Mus musculus (genes given as human orthologs)
Source: Harmonizome dataset Allen Brain Atlas Adult Mouse Brain Tissue Gene Expression Profiles
Set type: tissue
Association: gene-tissue associations by differential expression of gene across tissues
Measurement: gene expression by in situ hybridization

High expression (903):
MS4A5, SSBP1, GLS2, FMO3, NSD1, POM121L2, FUT9, MPC1, EPHB2, C1R, GGA3, ZDHHC1, IL13RA2, RUVBL2, SALL4, ZNF367, SLC10A3, SS18L2, UBR1, FBXO5, CRYGN, SIX6, ZNF354B, STK31, CAPRIN1,
RADX, RMP64, TXNDC16, FGF16, SMAD6, SENP5, TBC1D2B, GMPR, SHISAL2B, OSBPL7, APOL2, PEX16, ELMOD2, SPATA21, DDX52, STAM, NAALADL1, KCNJ1, EDEM3, LYSMD1, TTK, SIGLEC8, SFTPC, QTRT2, TMEM87A,
RRAGB, FANCI, TIMM10, OR13G1, MOB2, LDAH, CHPF, DMGDH, TMEM102, TRIM72, DDX10, OR10W1, ALKBH6, DACH2, MRPL52, WARS1, TRMU, PRIMPOL, ARL14EPL, GMNN, RASSF5, PDE12, LRRC26, ZDHHC3, BCHE,
ZCCHC2, BABAM1, RASSF4, UFSP2, ARHGAP15, SELENOO, TRMT10C, PTRHD1, CCDC126, MRPL54, EIF1AX, ERAL1, BTBD2, USP8, MRPL34, TM2D1, MRE11, DCUN1D4, GPR107, GPATCH11, BRI3, UBE2R2, PIGO, TNFAIP3, DRC2,
LENG1, ADAMTS3, TIMM9, PARP2, BLOC1S5, ARHGAP9, LRBA, POLRMT, EEF1AKMT2, PLPP5, NAA50, PALS1, RWDD1, NSD2, RINL, ENO3, B9D1, SEC23IP, MRPL20, ZFAND2A, FES, NOD1, GORAB, KATNIP, NIPAL1,
KLHL6, TMEM126B, ADPRH, SMIM19, CYP2U1, XK, MRPL47, MEP1B, HTRA2, SEC31A, NDUFAB1, AGAP1, WTAP, MVB12B, KBTBD3, GTPBP3, LRRC61, ASAH2, CSTF1, KLK14, KDM6B, RPP30, SHROOM4, RNF113A, TXNRD1,
PPA1, MAP3K13, TMEM80, LIPF, PCYOX1L, CHMP3, NIPA1, CDX4, ZNF444, KNOP1, RNF223, JAKMIP2, COG6, PSMD6, SCGB3A1, GTF2H4, PARD6A, MARK1, TRADD, WWOX, CDK8, CAND1, VWA8, MRPL3, WDR7,
MRPL22, COPRS, GLIS2, QTGAL, NDUFB2, MPLKIP, EXOC3L1, ARL14EP, ITPR2, RGP1, MSANTD3, NIF3L1, HAS3, HPD, ITGAX, TDRP, OSTF1, SEC14L4, CCDC85B, TMEM81, CNNM2, H1-3, UPK3BL1, ACYP2, PIGG,
VSX1, TREX2, ACAD9, COL14A1, LRRC3C, UGGT1, EXOC2, OGDHL, ATP23, CDKL1, RAB32, RDH14, MAPK8IP1, LYPLA1, AOC2, HSPBAP1, NXPE3, MRS2, MPC2, TYW2, TMEM86B, HAT1, AEN, INSR, SIAE,
CFAP221, DENR, RIOX1, VGLL1, ZNF48, AGPS, RMC1, COQ10A, NLRC3, GPR18, OSM, MYLK4, THEM6, ACAD11, SCO1, GABPB1, LOC390937, ZIK1, ORC1, ZBTB25, MBNL1, TRNP1, ADAMTS7, ASB10, UQCR10,
EIF3J, MEGF11, GSTM3, PIGB, KRT73, RNF34, EPM2A, NIPBL, MON1A, TAF6L, HCCS, MVB12A, BCL2L14, KIAA0040, MRPL46, CCDC191, GPR137, CAT, PRMT3, TIMM8A, SP7, KLC1, TAMM41, ABCA1, LSM3,
DMP1, TATDN1, MPHOSPH9, ABCB9, MUC5B, TEX2, ESRRG, ENPEP, SLC29A2, SLC25A25, LRP3, IDH3B, CCDC110, KCNJ11, HDHD3, LPCAT2, NOTUM, GLB1L, GPR183, NUFIP2, BCAS1, ZNF449, TMPRSS5, TSEN54, FGD1,
TLK2, KIFC3, SLC9D1, C8orf58, LRRC27, UFD1, LYPLA2, ACTL7A, YEATS2, PIP4K2A, DUSP29, FITM2, SAMM50, NT5C1A, SLC25A12, CCDC42, MRPS10, DCAF15, ITGA2, ITPRIP, TMEM231, SIN3A, KCNRG, ITGB4, RTKN2,
CPEB3, G0S2, C16orf54, GGPS1, FTH1, FYTTD1, DSC1, EID3, GSDMD, REL, INO80D, ADAM23, SKIC2, FAM228A, CDS1, RP1, LPIN3, PDRG1, AMER1, DIPK1B, GLRA4, ETFRF1, WDR81, MRPS2, LOC101928991,
GPR180, MAGEA11, MYO6, LOXL3, DIS3, HHATL, FBXO40, SDHD, LIG3, RPGRIP1L, HECTD1, TDP2, GPR143, SLC16A1, NT5C3B, IFNB1, KLHL40, ACTA1, ETHE1, CCDC102A, GULP1, HELQ, SGCA, CENPL, TRAPPC8,
DIPK1A, CCDC186, OR3A3, SPDYA, ZFP30, MTERF3, PHF21A, URB2, LAMTOR2, TMEM45A, DEXI, WWP1, TSC22D3, ARHGEF11, LRRC8C, KYAT3, FAABTP, GAL3ST1, CEP152, RPAIN, TTBK2, LRRFIP1, GTPBP8, PHKG2, GEM,
IP6K3, TTC39B, SCRN2, SACM1L, IVD, DNPEP, SLIRP, WDR75, KRT222, GCDH, ZCRB1, FGF18, DDX21, S100A14, OOEP, ING3, EBAG9, SLC7A6, OCEL1, LRRC71, COX6B1, PXYLP1, PSMF1, BDP1, RNF157,
NAP1L4, KIF2B, MOGS, CC2D1B, CNOT11, ZNF519, NINJ1, NFATC2, MSH2, ZFP1, OVCH2, SYMPK, PAIP2B, MYRFL, LDHC, SLC27A2, MOB1B, LGALS2, VPS41, ARHGEF18, FBXO33, RLIM, SLC25A39, MMP13, TRMT2B,
FABP6, CFL2, OSGEPL1, CKAP5, MCF2, CENPU, VAX2, POLR1F, DNAJC15, PNPT1, C1QBP, RAB4B, TFF3, SVIP, DLX4, ATP6V1H, CPTP, SMCO2, PAIP1, AKR1E2, WDR89, EIF1B, CSRP3, AZGP1, ALS2CL,
VEGFB, NOXRED1, HORMAD1, GNE, PDCD2L, NR2C2AP, CASP14, TNK2, BICD2, CCDC68, RHOJ, POLR2J, BPHL, BTNL9, NCF1, CSNK1D, MUTYH, PHF6, AARS1, BCL2, DIAPH1, PJVK, ALG1, SLC35B4, NKIRAS1,
TAS2R1, FBXO7, NDUFB6, NR1H2, COQ10B, PSMC1, KERA, METTL4, RPA2, LGMN, DNMT3A, TASL, RPF1, CAPRIN2, BFSP2, MMEL1, BLVRA, N4BP3, AGTR2, SURF2, SEL1L, CTSW, LIPE, HGSNAT, PPP2R2A,
C9orf72, MORC2, CCL3L3, DNAJC27, S100A13, FASTKD1, ATP5F1C, VWA2, SRXN1, WDR48, RAD1, LGALS3, RIC3, BRF2, ZNF146, LRRC41, OSTN, FBXL8, IL7, ZNF398, P2RY2, BEST1, GPSM1, GADD45GIP1, IRAG2,
RNASEH1, CPD, ENAH, LOC101928220, MAPKBP1, CCDC174, GIP, PHLDA2, ADAMTS17, ARL4C, G6PC3, ASIC5, DDX49, NDUFA5, PGP, ATXN10, SCAMP1, DUSP28, ITGA9, TMEM184C, LIMK2, BBS2, TRIM60, RAB3GAP1, MARF1,
WDFY2, TMEM185A, FDXR, SNX27, VCPIP1, CERS1, IARS2, TEDC1, ANKRD9, ALG14, HAUS2, SEC23A, IFFO1, TCF23, SLC45A4, CEP290, SCRT2, OPA3, PAQR7, NIPA2, NOL6, ACBD3, ACTB, USP5, PSMC2,
SCN4A, PTCD3, TTLL11, SNX14, B3GALT5, BAP1, GAS6, SLC30A9, CABLES2, SELENOI, LARP7, SLC2A8, MRPL51, ACSS2, CD151, SMIM1, ATP1B1, PSTK, GRSF1, NCR1, TMEM14A, C1orf159, CEP43, POFUT2, HAAO,
SLC28A1, WDFY4, LRRD1, KIAA2013, DNMT3B, USP20, C1orf216, CFAP107, C1QTNF12, SH2D1A, ERMP1, CDV3, TAS1R1, NEK9, NDUFA10, IL1A, EHMT2, COX17, RNASEH2C, FHDC1, ORC4, GANC, KRT13, SRP54, MED28,
SLC37A4, ADAM9, PROSER1, HEXIM2, ARL6IP6, NFKBID, PHB1, CNTN6, MYPOP, SLC25A33, SOX11, CA1, MECOM, IQGAP3, GIMAP1-GIMAP5, STX6, SVOPL, PHIP, VSIG10, BRD7, MFAP3L, DRG1, NABP1, MFAP1, KLF14,
FKBP2, GBF1, XAF1, PPIG, GSKIP, IL17A, SYT3, CXXC4, SLC9A7, UNC5A, SPR, ACTR1A, NME1, PITRM1, MBLAC2, C19orf81, CCDC43, NUAK2, EXTL2, FSIP1, CYP2R1, COX5A, MRPL18, MYH10, GPR157,
SLBP, MSX2, PLEKHA8, IL40, TCHP, NDUFA9, ACO2, PRMT1, NSRP1, LATS1, MAP7D2, FASTKD2, DYNLT3, NDUFS1, TMEM221, SSUH2, NUBP1, BCKDHB, GLIS3, CCDC121, GEMIN8, HIBCH, METAP1, PFKFB3, TRIM38,
PTGDR2, SELENBP1, RWDD4, FAM120B, LRPPRC, KCNH2, GTPBP10, PRR14L, LYZL6, PLP1, ABHD6, NCOA7, ODF1, TIRAP, MORF4L1, MMP2, RECQL, PC, APMAP, DPCD, WDR5B, TNKS, CIDEC, NEFL, IPO4,
DAB2, ELOVL5, TMEM41B, CD70, CSNK1G2, PAQR9, GMPPB, ENPP4, PWWP2B, VIRMA, STPG4, PPM1K, HAGHL, UMODL1, NICN1, SIRT1, ATP5PO, GATA1, KCNG4, PDCD11, PRCP, PANK4, RECQL4, SUPV3L1, GLTPD2,
ARMC3, LRRC49, RASSF6, RIMKLA, ATP5MF, VEPH1, ADAMTS14, ANKRD34B, TTC9C, TYMS, DNAH8, SLC38A12, RBAK, SCRT1, TEX26, SMC2, FAM227B, USP33, RASL12, USP44, MRPL10, HVCN1, ARHGEF40, EIF2AK1, EIF5B,
MICU3, NDUFB3, P4HA1, YJU2B, SUN2, FOXF1, CCT3, YTHDF3, BCAS3, ZFYVE9, RPL4, ZNF592, CDR2L, POLH, TP53BP2, GPX2, GPAT3, FBXO44, HPS3, ZBTB6, CLPB, TMEM151B, ZGRF1, SIAH3, GLRX,
DDX51, ANKRD35, NEUROG3, AKAP12, MFN2, CMPK2, HPN, NME2, MTM1, NCS1, PYCR2, POLR3A, ATP6V1G3, C10orf88, BCAP31, IGSF10, CDCP2, DMXL1, CCDC38, NPLOC4, TCEANC2, VGLL4, CERK, CKB, RRN3,
TIMM23, MECR, TALDO1, KHK, NUCB1, PRMT9, COL4A4, RNF181, FTSJ1, PRAM1, TGM1, PGS1, SELE, IGHMBP2, RNF146, ACOT13, PNKD, KCNA3, MTIF3, PLAA, BUD13, P2RX5, CBR1, CYP7A1, TFEB,
KPNA2, PLCL1, GATC, BLTP3A, TIMM21, CFAP70, RABGEF1, TBC1D31, DCP2, THNSL1, CACNG7, TCAIM, UIMC1, IFNGR1, ARB2A, NDUFA3, CDHR3, CUL9, CTDNEP1, SHLD1, GGCT, ADPRM, HAPLN4, GZMH, DQX1,
ARMCX2, SUPT3H, SCP2D1

Low expression (578):
MYOD1, BSPRY, CRIP1, CD300E, SEC63, RAD51D, ZNF354A, FOS, RASSF1, DNMT3L, TRPC7, CXCL13, C1QC, RGL3, FAT4, PLAC1, SMTNL2, MFSD2B, KDM6A, ZDHHC23, TRPS1, MARVELD1, AP5M1, GFPT2, PARD6B,
MCM3, OSBPL3, C1QTNF9B, COMMD3-BMI1, FOXD1, CIMAP1A, PTX4, TMEM248, PCDHGA12, KLF4, OR4K2, PSME1, NDST1, PLIN2, KIRREL2, IYD, RFX1, FCER1G, MAS1, GABPB2, VASN, PNLIPRP2, RBP4, IGSF8, OR51D1,
LIF, SLTM, GPR26, TBC1D21, RFX3, CCL2, ULBP1, C19orf25, RTN4RL1, KRT39, UNK, GDF2, TRIB3, IL13RA1, ZC3H6, POF1B, GPR146, AMELY, TMEM144, GPC6, RELN, SUMO2, RGMA, RETN, AEBP1,
UHRF1, FBXL6, PDGFRA, PLEK2, HOOK1, CLDN6, JAM2, FJX1, ZNF778, RAD51AP1, ARR3, PRKAR2B, NCOR1, STON1, EIF5A, FOXF2, GCAT, CAV3, FAH, RFLNB, MFGE8, TTLL3, CYRIA, OR52I2, SAR1A,
CPNE5, GOLGA2, TMEM95, RTL4, CDH11, PGM2, GNPAT, NATD1, ZCCHC9, AGAP2, ARL4A, SLCO2A1, NOS3, MARCKSL1, RAMP1, KLK12, SLC39A1, ARSB, GOLPH3L, CHRM4, RBM39, FCGR1A, ENOX1, EMC2, CYYR1,
CRY2, PER1, CALHM5, F3, ARPP21, LHFPL2, EPOR, ID2, KMO, SMAGP, GRIK3, SNX33, ZEB2, TMEM97, RNF169, IL34, VANGL2, MANSC1, SYT1, SBF2, VSIR, MEIS3, CXCL14, TGFB1I1, EFNA5,
RAG1, PDLIM5, RNFT2, PLK5, HOXA3, IGFBP5, NR3C1, GAS2L3, TWIST2, TOP2A, NECAP2, IL10RB, LIPG, CEMIP, CYP26A1, GARNL3, MRGPRX4, CYP20A1, ACTL9, SPMAP2L, GABRB1, GRIK5, VANGL1, ACKR2, UCMA,
TMEM168, PCDHGA10, PYGM, LHX2, PPFIBP1, KCNG3, B3GALT2, SPNS3, PSD3, ADAM10, SSH2, NUPR1, FCER2, PPM1D, ZNF786, CD79A, SUPT5H, CRTC2, MPO, ACTL7B, FRMPD2, KDM4B, FCSK, VPS28, CST11,
ADCY6, PDE4B, CCND1, COL9A2, HYAL1, FBXL3, TXNDC11, KRT81, FANCC, TSPAN10, ARHGAP17, GATA2, RORB, FBXO8, FBXL19, DAGLA, CCN5, AQR, TGM4, SH3BP5, TMEM109, PNRC2, REG3G, RNASE13, SSR3,
SH3BP2, ZNF275, H2AC15, DCAF7, SNAI2, DHX33, POU2F1, CLMN, RBBP8, ALG3, KRI1, CNOT3, TMEM119, HNRNPF, PWWP3B, PRR14, RAB5C, SLC12A7, NR4A1, UNC13C, PDX1, DLGAP1, POLR3H, ARPC1B, GRK3,
CYB5B, COL25A1, CCN1, CD86, CCSAP, FYN, MLF2, CCL24, TMEM53, ATXN7L1, CLDN8, PIM1, C3AR1, RTCB, ADAMTS9, CNFN, SUSD5, SLC36A2, STAB1, LRATD1, MKI67, MYD88, MGAT1, FADS2, ASIC2,
CRH, TNRC6B, VPS11, LYG1, RNF183, ARHGEF7, LHFPL1, LCN10, ARX, FLRT3, AP3B1, SHH, OSGEP, TMEM91, DAB1, SNRNP70, MPZL2, DNAL4, ARF3, TWF2, FBXL16, TFAP2D, ASTN1, SOX4, DEPDC1B,
ZFPM2, ADAMTSL1, TOR4A, LLGL2, MCFD2, OLFML1, MIMS2, SCN3B, CIMIP6, CDKL5, SCN3A, SERPINB13, HUS1, C9orf43, GPX7, TBC1D16, OR2T8, CLYBL, CAPN10, TTC14, MYCBPAP, PDE3B, RBM4B, JPH4, CRACDL,
DAPK2, TXNIP, GLDC, TSNAX, TM9SF1, CADPS2, CPSF7, SLC6A6, ZC3H12B, TBCE, AUTS2, TMEM179B, SLC6A7, PTCRA, CAV1, ACAP3, ZMYM3, VAX1, PITPNM2, LPCAT3, CYP1A1, TCF7L2, CHST14, ASIC3, FXN,
MMD, CYP4F12, ZC3H10, PPP1R16A, EFNA2, CXCR1, SETBP1, SRSF2, CCER1, UGGT2, ARHGEF25, NME3, SOX2, TMEM245, SYNPO, SMTN, RNF114, SCN2A, MTPN, CLDN18, SYT9, AIF1, ZPR1, AMOTL1, OR2B11,
KIF24, ETV5, CLDN4, UQCRQ, PROC, SLC25A38, SLC25A35, VPS13B, SHMT1, WDHD1, DNAJB5, RELL1, TBC1D1, MAOB, CCSER1, NNAT, IGFBP3, KCNB1, TP53RK, SARDH, ZFP36L1, CD37, ANKS4B, FBLN2, SFPQ,
FRAS1, GPRIN1, SLC46A2, SLC66A2, NUP107, KYNU, GLCE, PRR9, CXorf66, ACSM3, P3H3, PCGF1, PEX12, MDK, AMER3, CCNG1, CASZ1, UVSSA, EPCIP, SPATA2, CD19, FREY1, MPZL1, MBD6, OCLN,
PKNOX2, PRRG3, FBP2, ALOXE3, CEBPD, RING1, ARGLU1, ASF1B, LCN6, FOXG1, SLC9A5, RFX4, OTUB2, BMF, HMGCS2, SLC47A1, SLC26A11, LAMA4, THAP1, GPC4, UNC5D, ZIC2, TMEM100, TMEM89, SERGEF,
SZRD1, ATXN1, GATA4, ZBTB2, NKTR, ACSS1, FAAP100, DXO, KITLG, LCTL, DDX5, RPS2, VPS33A, SREK1, SELENON, NT5DC3, LRRC10, MARCHF4, KCNE4, LGR6, GJC1, SMPD4, NPY, RGS8, PARD3,
PIP5K1B, LIX1, PAMR1, CXADR, CLEC4G, DPH6, SLC66A1, VAMP2, TMEM154, DYRK1B, EXOC6, ANAPC13, MMP17, RLBP1, LZTS3, CACNA1E, KIT, VIL1, ARID1B, NCK2, USP24, ERO1A, SLC1A3, ARHGAP30, CREB5,
DENND10, FGD6, RAPGEFL1, MACROH2A1, MRTFB, EGFR, ZIC5, MTARC2, GTF3C4, BNIP2, COMMD10, PCOLCE, TSSK2, PPRC1, BCL6, SLC16A11, CDK5RAP3, NELFE, TRIQK, STK32B, NRP1, PEX5, C19orf44, IGFBP4, HMGCR,
TRIO, PISD, PCDH18, PCDHA9, CTNND1, PALM3, LMO2, AP3M2, ERGIC1, TOM1, AHNAK, HSPA12B, DGKG, BCAT2, DISP3, KANK3, RNPC3, UNG, CCN4, KDM2A, AGBL5, CXCR4, CELSR3, MTMR9, FCGRT,
NOX4, NXPH3, SH3KBP1, CNGA4, GRN, GNB2, SH3RF3, AMZ1, TOB1, MYL1, CRABP2, GLDN, CNTN3, CASD1, NXPH2, FZD3, PLEKHF1, CFAP96, ADAMTS8, ZNF641, GARIN5B, SP2, PES1, CNOT10, FOXJ2,
SELL, HOXA10, EFNA1

Set: intermediate stratum of r3Ve
